RNA polymerase II core promoter sequence-specific DNA binding
Canis lupus familiaris, Gene Ontology annotations

Binding to a DNA sequence that is part of the core promoter of a RNA polymerase II-transcribed gene.

Identifier: GO:0000979
Parent terms: is a RNA polymerase II transcription regulatory region sequence-specific DNA binding; is a core promoter sequence-specific DNA binding
Aspect: molecular function
Evidence codes: IBA biological aspect of ancestor; IEA electronic annotation

Genes annotated directly (3):
- GTF2A1 (general transcription factor IIA subunit 1): enables, IBA; IEA
- GTF2A1L (general transcription factor IIA subunit 1 like): enables, IBA
- GTF2B (general transcription factor IIB): enables, IBA; IEA

Genes annotated directly: enables, IEA (8):
- TBP (TATA-box binding protein)
- CEBPB (CCAAT enhancer binding protein beta)
- RELA (RELA proto-oncogene, NF-kB subunit)
- GBX2 (gastrulation brain homeobox 2)
- RFX7 (regulatory factor X7)
- HDAC1 (histone deacetylase 1)
- FOS (Fos proto-oncogene, AP-1 transcription factor subunit)
- RUVBL2 (RuvB like AAA ATPase 2)
